c-Myc:Max
Homo sapiens, Harmonizome dataset MotifMap Predicted Transcription Factor Targets

Set type: transcription factor
Association: target gene-transcription factor associations predicted using known transcription factor binding site motifs
Measurement: association by computational motif search

Genes (48):
- PDP2 (pyruvate dehydrogenase phosphatase catalytic subunit 2)
- SIRAL1 (SIR2 antiphage like 1)
- B4GALT2 (beta-1,4-galactosyltransferase 2)
- SEC24A (SEC24 homolog A, COPII component)
- TRIP6 (thyroid hormone receptor interactor 6)
- ELAVL4 (ELAV like RNA binding protein 4)
- LINC02381 (long independently transcribed non-coding RNA 2381)
- DDX21 (DExD-box helicase 21)
- FAM167B (family with sequence similarity 167 member B)
- MIR2392 (microRNA 2392)
- IL34 (interleukin 34)
- NOP58 (NOP58 ribonucleoprotein)
- UBE4B (ubiquitination factor E4B)
- TCERG1 (transcription elongation regulator 1)
- PTMA (prothymosin alpha)
- PGCKA1 (PDCD10 and GCKIII kinases associated 1)
- HOXA11-AS (HOXA11 antisense RNA)
- MED28 (mediator complex subunit 28)
- SIRT1 (sirtuin 1)
- SLC31A2 (solute carrier family 31 member 2)
- NKX2-3 (NK2 homeobox 3)
- FOXK1 (forkhead box K1)
- DDX42 (DEAD-box helicase 42)
- UBXN10 (UBX domain protein 10)
- HELT (helt bHLH transcription factor)
- EPB41 (erythrocyte membrane protein band 4.1)
- HMOX1 (heme oxygenase 1)
- OPRD1 (opioid receptor delta 1)
- FLAD1 (flavin adenine dinucleotide synthetase 1)
- G6PC3 (glucose-6-phosphatase catalytic subunit 3)
- ZCCHC7 (zinc finger CCHC-type containing 7)
- B3GNT9 (UDP-GlcNAc:betaGal beta-1,3-N-acetylglucosaminyltransferase 9)
- HOXB8 (homeobox B8)
- PHF20L1 (PHD finger protein 20 like 1)
- COMMD3-BMI1 (COMMD3-BMI1 readthrough)
- BLOC1S1-RDH5 (BLOC1S1-RDH5 readthrough)
- ZNF653 (zinc finger protein 653)
- ZC3H15 (zinc finger CCCH-type containing 15)
- ZC3H10 (zinc finger CCCH-type containing 10)
- ASPHD1 (aspartate beta-hydroxylase domain containing 1)
- BLOC1S1 (biogenesis of lysosomal organelles complex 1 subunit 1)
- LRCH4 (leucine rich repeats and calponin homology domain containing 4)
- MIR10A (microRNA 10a)
- UBN1 (ubinuclein 1)
- COMMD3 (COMM domain containing 3)
- DCPH1 (damage control phosphatase 1)
- CDIN1 (CDAN1 interacting nuclease 1)
- RPA1 (replication protein A1)
